# LINC00322

Organism: Homo sapiens
Source: Enrichr library lncHUB lncRNA Co-Expression
Set type: genes whose expression correlates most with the named gene across public RNA-seq samples
Resource: https://amp.pharm.mssm.edu/lnchub/

Genes (100):
- MGAT5B (alpha-1,6-mannosylglycoprotein 6-beta-N-acetylglucosaminyltransferase B)
- HSD17B14 (hydroxysteroid 17-beta dehydrogenase 14)
- GYS1 (glycogen synthase 1)
- KCNG2 (potassium voltage-gated channel modifier subfamily G member 2)
- C16orf96 (chromosome 16 open reading frame 96)
- HSPB2-C11orf52 (HSPB2-C11orf52 readthrough (NMD candidate))
- ST6GALNAC2 (ST6 N-acetylgalactosaminide alpha-2,6-sialyltransferase 2)
- PAX3 (paired box 3)
- DNAJB7 (DnaJ heat shock protein family (Hsp40) member B7)
- RAB38 (RAB38, member RAS oncogene family)
- FAHD2B (fumarylacetoacetate hydrolase domain containing 2B)
- PPT2 (palmitoyl-protein thioesterase 2)
- C10orf90 (chromosome 10 open reading frame 90)
- TYRP1 (tyrosinase related protein 1)
- SOX1 (SRY-box transcription factor 1)
- HACL2 (2-hydroxyacyl-CoA lyase 2)
- VPS33B (VPS33B late endosome and lysosome associated)
- PIP4K2A (phosphatidylinositol-5-phosphate 4-kinase type 2 alpha)
- TECPR2 (tectonin beta-propeller repeat containing 2)
- VPS18 (VPS18 core subunit of CORVET and HOPS complexes)
- KIF25 (kinesin family member 25)
- FNDC10 (fibronectin type III domain containing 10)
- PNMA3 (PNMA family member 3)
- TBC1D16 (TBC1 domain family member 16)
- OCA2 (OCA2 melanosomal transmembrane protein)
- DIPK1B (divergent protein kinase domain 1B)
- ART5 (ADP-ribosyltransferase 5)
- CCDC140 (CCDC140 long non-coding RNA)
- OR2C3 (olfactory receptor family 2 subfamily C member 3)
- RGS20 (regulator of G protein signaling 20)
- CLN6 (CLN6 transmembrane ER protein)
- UBAP1L (ubiquitin associated protein 1 like)
- ELFN1 (extracellular leucine rich repeat and fibronectin type III domain containing 1)
- GBGT1 (globoside alpha-1,3-N-acetylgalactosaminyltransferase 1 (FORS blood group))
- CTNS (cystinosin, lysosomal cystine transporter)
- PKNOX2 (PBX/knotted 1 homeobox 2)
- ABCB5 (ATP binding cassette subfamily B member 5)
- ACCSL (1-aminocyclopropane-1-carboxylate synthase homolog (inactive) like)
- SLC24A5 (solute carrier family 24 member 5)
- ZNF749 (zinc finger protein 749)
- MFSD12 (major facilitator superfamily domain containing 12)
- ALX1 (ALX homeobox 1)
- IRF4 (interferon regulatory factor 4)
- SLC7A4 (solute carrier family 7 member 4)
- CRTAC1 (cartilage acidic protein 1)
- RENBP (renin binding protein)
- TRPM1 (transient receptor potential cation channel subfamily M member 1)
- TSPAN10 (tetraspanin 10)
- KCNAB2 (potassium voltage-gated channel subfamily A regulatory beta subunit 2)
- SLC45A2 (solute carrier family 45 member 2)
- PNMA6A (PNMA family member 6A)
- FLYWCH1 (FLYWCH-type zinc finger 1)
- CA14 (carbonic anhydrase 14)
- FAM53B (family with sequence similarity 53 member B)
- VAT1 (vesicle amine transport 1)
- TMEM201 (transmembrane protein 201)
- GLMP (glycosylated lysosomal membrane protein)
- EXOC3 (exocyst complex component 3)
- PARVB (parvin beta)
- RASGRP3 (RAS guanyl releasing protein 3)
- SLC3A2 (solute carrier family 3 member 2)
- SLC6A17 (solute carrier family 6 member 17)
- SOX10 (SRY-box transcription factor 10)
- WDR81 (WD repeat domain 81)
- AP5B1 (adaptor related protein complex 5 subunit beta 1)
- LGI3 (leucine rich repeat LGI family member 3)
- EXTL1 (exostosin like glycosyltransferase 1)
- CAPN3 (calpain 3)
- CLCN7 (Cl-/H+ antiporter 7)
- TFAP2A (transcription factor AP-2 alpha)
- ADCK1 (aarF domain containing kinase 1)
- SNX8 (sorting nexin 8)
- AMDHD2 (amidohydrolase domain containing 2)
- MLANA (melan-A)
- FZD9 (frizzled class receptor 9)
- SLC7A8 (solute carrier family 7 member 8)
- HSPB2 (heat shock protein family B (small) member 2)
- ABCD1 (ATP binding cassette subfamily D member 1)
- ASB11 (ankyrin repeat and SOCS box containing 11)
- GYG2 (glycogenin 2)
- RTTN (rotatin)
- MAP3K11 (mitogen-activated protein kinase kinase kinase 11)
- TRIM63 (tripartite motif containing 63)
- GPR150 (G protein-coupled receptor 150)
- NFKBIL1 (NFKB inhibitor like 1)
- MITF (melanocyte inducing transcription factor)
- TMEM200C (transmembrane protein 200C)
- LNP1 (leukemia NUP98 fusion partner 1)
- ST3GAL4 (ST3 beta-galactoside alpha-2,3-sialyltransferase 4)
- LRRN4CL (LRRN4 C-terminal like)
- OPTC (opticin)
- PMEL (premelanosome protein)
- MMP17 (matrix metallopeptidase 17)
- GAPDHS (glyceraldehyde-3-phosphate dehydrogenase, spermatogenic)
- CABLES1 (Cdk5 and Abl enzyme substrate 1)
- ITPKB (inositol-trisphosphate 3-kinase B)
- GPR143 (G protein-coupled receptor 143)
- CDK2 (cyclin dependent kinase 2)
- GYPC (glycophorin C (Gerbich blood group))
- GPR137B (G protein-coupled receptor 137B)
